# TETRABENAZINE

Organism: Homo sapiens
Source: DSigDB
Evidence: approved drug, PubChem bioassay activity

Targets (2):
- SLC18A2 (solute carrier family 18 member A2)
- DRD2 (dopamine receptor D2)
